Gene set: bradykinin
Species: Homo sapiens
Database: Harmonizome dataset GeneRIF Biological Term Annotations
Description: A linear nonapeptide messenger belonging to the kinin group of proteins, with amino acid sequence RPPGFSPFR. Enzymatically produced from kallidin in the blood, it is a powerful vasodilator that causes smooth muscle contraction, and may mediate inflammation. (Chemical Entities of Biological Interest Ontology, CHEBI_3165)
Set type: biological term
Association: gene-biological term associations from literature-supported statements describing functions of genes
Measurement: association by literature curation

Genes (39):
ACE AGTR1 ATF1 BDKRB1 BDKRB2 CCN2 CEBPB CPB2 CXCL8 EPHX2 F12 HCRTR1 IL6 KLKB1 KNG1 LMNA MME MMP9 MPO NFKB1 NOS3 P2RY12 PLAT PON1 PRKCD
PRKD1 PTGER2 PTGER4 PTGS2 PTHLH RAB11A RAB5A RHOA SERPINE1 SRC TLR2 TLR4 TRPM7 VEGFA
